Organism: Homo sapiens
Source: DSigDB
Evidence: kinase inhibitor profiling, Roche panel

Targets (1):
- CDC7 (cell division cycle 7): Ki 2.51189 nM

Compound: Kinome_1245
